connective tissue development
Mus musculus, Gene Ontology annotations

The progression of a connective tissue over time, from its formation to the mature structure.

Identifier: GO:0061448
Parent terms: is a tissue development; is a animal gross anatomical part developmental process
Child terms with annotated genes: tendon sheath development (1); growth plate cartilage development (26); tendon development (6); cartilage development (188); lung connective tissue development (2); adipose tissue development (70); prostate gland stromal morphogenesis (3); glomerular mesangium development (8); renal capsule development (1)
Aspect: biological process
Evidence codes: IDA direct assay; IEA electronic annotation; IGI genetic interaction; IMP mutant phenotype; ISO sequence orthology

Genes annotated directly (10):
- Ccn2 (cellular communication network factor 2): acts upstream of or within, IMP (results in development of intervertebral disc) PMID:23839921
- Dmd (dystrophin, muscular dystrophy): acts upstream of or within, IGI with Large1 PMID:23798567
- Dspp (dentin sialophosphoprotein): acts upstream of or within, IMP PMID:25027178
- Fkrp (fukutin related protein): acts upstream of or within, IMP PMID:21224063
- Foxa1 (forkhead box A1): acts upstream of or within, IGI with Foxa2 (results in development of nucleus pulposus) PMID:23383217
- Foxa2 (forkhead box A2): acts upstream of or within, IGI with Foxa1 (results in development of nucleus pulposus) PMID:23383217
- Large1 (LARGE xylosyl- and glucuronyltransferase 1): acts upstream of or within, IGI with Dmd PMID:23798567; IDA PMID:25661440; IMP PMID:25661440
- Lox (lysyl oxidase): acts upstream of or within, IGI with Tgfb1 PMID:25715398
- Slc39a13 (solute carrier family 39 (metal ion transporter), member 13): involved in, IMP PMID:18985159; IEA; ISO
- Tgfb1 (transforming growth factor, beta 1): acts upstream of or within, IGI with Lox PMID:25715398

Further genes annotated to more specific terms (263):
Abhd15, Acan, Acat1, Acta2, Adamts12, Adamts17, Adamts7, Adgrg6, Adig, Adrm1, Agrn, Ahdc1, Alkal1, Alkal2, Amer1, Ap1s2, Apol6, Arid5a, Arid5b, Arl15, Arrdc3, Asnsd1, Atf2, Atp7a, Axin2,
Barx2, Bbs1, Bbs2, Bbs4, Bgn, Bltp1, Bmp2, Bmp4, Bmpr1a, Bmpr1b, Bmpr2, Bpnt2, Bscl2, Casr, Cbs, Ccdc92, Ccn1, Ccn3, Cd2ap, Cd34, Cer1, Cfh, Chst11, Chsy1, Clmp,
Col10a1, Col11a1, Col11a2, Col1a1, Col27a1, Col2a1, Col3a1, Col5a1, Col6a1, Col9a1, Comp, Cr2, Creb3l2, Creb5, Csf1, Csgalnact1, Cst5, Ctdspl2, Cytl1, Ddrgk1, Dgat2, Dhrs7b, Dicer1, Dlx2, Dyrk1b,
Ebf2, Ecm1, Edn1, Egr1, Eif2ak3, Enpp1, Ep300, Epyc, Errfi1, Esrra, Evc, Ext1, Fbxw4, Fgf18, Fgf2, Fgf4, Fgf6, Fgf9, Fgfr1, Fgfr3, Fgl1, Fosl2, Foxc2, Foxd1, Fto,
Galnt3, Gata3, Gdf5, Gli2, Gm15290, Gnas, Gpld1, Gpr4, Gpr82, Guca2b, Gusb, Hand1, Hand2, Hes5, Hif1a, Hmga2, Hmgcs2, Hoxa11, Hoxa3, Hoxa5, Hoxb3, Hoxc4, Hoxd11, Hoxd3, Hras,
Hsd17b1, Hspg2, Hyal1, Hyal2, Hyal3, Id2, Id4, Ifrd1, Ifrd2, Ift80, Igf1, Ihh, Il17f, Itgb8, Itih5, Lep, Lipa, Lrp5, Lrp6, Lum, Mapk14, Mapk3, Matn1, Matn3, Mef2c,
Mef2d, Mex3c, Mia3, Mir140, Mkks, Mkx, Mmp13, Msx1, Msx2, Mustn1, Mycn, Myf5, Nfatc2, Nfia, Nfib, Notch1, Nppc, Npr2, Nr5a2, Ogn, Optc, Osr1, Osr2, Ostn, Otor,
Oxct1, Pax7, Paxip1, Pbxip1, Pdgfb, Pdgfrb, Pgrmc2, Pik3ca, Pitx1, Pkd1, Poc1a, Ppard, Ppargc1a, Prkca, Prrx1, Prrx2, Pth1r, Pum2, Rara, Rarb, Rarg, Rasal2, Rb1, Ror2, Rorc,
Rspo2, Runx1, Runx2, Runx3, Rxfp1, Satb2, Scube2, Scx, Selenom, Serpinh1, Sfrp2, Sh3pxd2b, Shox2, Sik3, Six2, Slc25a25, Slc26a2, Slc39a14, Smad1, Smad5, Smad9, Smpd3, Snai1, Snai2, Snorc,
Snx19, Sox5, Sox6, Sox8, Sox9, Spart, Sptlc2, Srf, Stc1, Sulf1, Sulf2, Tbl1xr1, Tgfb2, Tgfbi, Tgfbr2, Thbs1, Thbs3, Thra, Timp1, Tlr4, Trip11, Trps1, Trpv4, Ubb, Umodl1,
Uncx, Vps13b, Wnt10b, Wnt2b, Wnt5b, Wnt7a, Wnt7b, Xbp1, Zbtb16, Zbtb7a, Zeb1, Zfp516, Zmpste24
